# hypogonadotropic hypogonadism 11 with or without anosmia

Organism: Homo sapiens
Source: Rat Genome Database disease ontology annotations
Evidence codes: IAGP association of genotype and phenotype; ISS sequence or structural similarity

A hypogonadotropic hypogonadism that has material basis in homozygous mutation in the TACR3 gene on chromosome 4q24.

Genes annotated directly (3):
- ARHGAP35 (Rho GTPase activating protein 35): IAGP from ClinVar PMID:25741868
- FGFR1 (fibroblast growth factor receptor 1): IAGP from ClinVar
- TACR3 (tachykinin receptor 3): IAGP from ClinVar; IAGP from OMIM; IAGP from ClinVar PMID:16199547; 3 more

Identifier: DOID:0090071
Synonyms: HH11; TACR3-related condition
Parent terms: is a autosomal recessive disease; is a hypogonadotropic hypogonadism; is a Olfaction Disorders
